# generalized severe epidermolysis bullosa simplex 1A

Organism: Mus musculus
Source: Alliance of Genome Resources disease annotations
Evidence codes: IEA electronic annotation; TAS traceable author statement

An epidermolysis bullosa simplex characterized by generalized non-scarring skin blistering that often occurs in clusters, progressive hyperkeratosis of the palms and soles, clumping of keratin filaments in basal epidermal cells and that has material basis in mutation in the Keratin 14 (KRT14) gene on chromosome 17q21 either the KRT5 or KRT14 genes. This is the most severe of the epidermolysis bullosa simplex types and may result in neonatal or infant lethality in some cases.

Associated genes (2):
- Krt14 (keratin 14): implicated, TAS (Krt14<tm2Der>) PMID:11157990; TAS (Krt14<tm1Der>) PMID:11157990 | implicated via orthology, IEA based on KRT14 (Hsa)
- Krt5 (keratin 5): implicated, TAS (Krt5<tm1Tmm>) PMID:11408584 | implicated via orthology, IEA based on KRT5 (Hsa)

Identifier: DOID:0060735
Synonyms: EBS1A; EBS-DM; EBSDM; EBS-gen sev; epidermolysis bullosa herpetiformis Dowling-Meara; epidermolysis bullosa herpetiformis Dowling-Meara type
Parent terms: is a autosomal dominant disease; is a epidermolysis bullosa simplex
